TERF1 (telomeric repeat binding factor 1)
Homo sapiens, ChEA3 tissue library, other lower GI

Content: genes co-expressed with the factor in samples of this tissue

Co-expressed genes (300):
CWC27, CEP290, U2SURP, KRR1, ZNF680, MTBP, ICA1L, NAA16, MICU3, ABCA11P, ARL14EP, RAD50, DHX36, SIKE1, ATRX, SENP7, SLFN12, IFT81, ZNF510, BBS7, PHF6, EFCAB7, GPALPP1, SUV39H2, ZFYVE16,
ZNF737, ZNF257, THNSL1, CTDSPL2, RFX3, ASB4, SNRNP48, PTCD2, PCDHB12, KBTBD6, CEP85L, GNPDA2, ZNF812P, SYCP2, MRE11, ZNF354C, PMS1, SPATA7, AC007000.10, GLMN, DDX20, ZNF781, ZNF727, GPR135, TRIM13,
SMC6, PABPC4L, EIF4E, SPEF2, PPIL4, NIPSNAP3B, SEPTIN14, METTL14, ZNF84, CCDC66, RFTN2, DTWD1, TCERG1, AACSP1, NFE2L3P1, LPAL2, APLF, RP11-210N13.1, ZNF37BP, ZNF107, TAS2R14, BIVM, PHIP, CARF, DPY19L1P1,
MRPL42, RDX, FERRY3, TAS2R20, B3GALNT1, ZBED8, ZNF260, SLC39A10, H2BW2, PRPF40A, ATG4C, CHIC1, IFT80, N4BP2L2, FGFR1OP2, NAA15, IFT25, G2E3, FANCM, GPR137C, ZNF43, TCAF2, PPWD1, INSL4, KLHL28,
CTD-2561J22.2, BNIP3P26, RP11-722G7.1, KRABD5, TBC1D19, PABPC5, ZNF730, ZC2HC1A, SREK1, NAP1L1, CNOT7, FRA10AC1, ZNF195, TRIM23, C18orf54, DUS4L, GCSAML, CLK4, ZNF93, NOC3L, EPM2AIP1, ERGIC2, TMEM106B, MTX3, POLE2,
BEND6, SCAF11, FZD3, FANCL, AL596220.1, ZNF214, RP11-64D22.1, ZMYM1, CRYZP1, FAM185BP, MTF2, SOHLH2, OXR1, TAF1B, BCLAF1, RP1-290F12.3, CDH12P2, PDE6C, SOCS4, RP11-678L1.1, RP13-210D15.8, ZNF682, CDC37L1, EXTL2, WDR35,
CCDC83, ALG10B, GXYLT1, EXOSC3, CHML, PIAS2, CIBAR1, C4orf46, CTC-287O8.1, ZFP69, NAALAD2, TRA2B, TIA1, PARPBP, ETAA1, THOC2, RBAK, TRIM33, ZNF181, ZNF595, DGKH, MSANTD3-TMEFF1, UACA, RPGRIP1L, SFPQ,
CCDC82, WHAMMP2, ZNF326, RSF1, CFAP97, FAM76B, CTD-2623N2.3, SMARCAD1, BNIP3P17, ZNF117, SLC68A2P, AC008914.1, EIF3EP1, UGGT2, GPR180, ZNF726, ZNF626, PTBP2, ZNF732, GOPC, MBLAC2, PSIP1, RP11-526D8.11, L3MBTL3, ZSCAN4,
NFYB, STAM2, ZNF658B, KATNAL1, TIGD7, NHS, DSCC1, RP11-586E1.1, CEP57L1, GYPE, BBX, ZNF572, SYNCRIP, MYBL1, PRIMPOL, SRSF10, ZNF491, NRG4, CATSPERE, TTC3P1, BTF3L4, SAXO6, HDAC2, DPY19L2P1, RP3-382I10.7,
RP11-611L7.2, DPY19L2, USP1, THAP5, ZNF624, USP45, TUBE1, ZNF721, TUT4, RBBP4, ZMYM5, GTPBP10, SRFBP1, CCDC138, INTS2, ZNF253, CENPK, LECT2, CHORDC1, ZNF420, REST, ZNF254, APPL1, FBXO45, CBR4,
GEN1, GCFC2, ZNF92, ZNF300, SPIN3, CLHC1, CTAGE7P, HECTD2, RP11-382D8.3, ZDHHC17, ZFP69B, GPM6B, HOMER1, SPRY3, RGS22, ZPBP2, ZNF678, ZNF37A, PSMD12, POT1, XRCC4, GGNBP1, ZNF709, DCAF17, TIMM9P2,
MAK16, SMAD5, ALKBH8, HMGB1, CPAP, MIS18BP1, RP11-474D14.2, OR11A1, RP11-613F22.6, ZNF85, ARL6, SLC25A36, PPM1L, AASDH, THOC1, RUFY2, PDS5B, RP11-686D22.3, ORC2, BBS10, ZNF569, CCNJ, SLC22A16, FOXD4L5, BMPR1B
